Organism: Danio rerio
Source: Gene Ontology annotations
Aspect: biological process
Evidence codes: IEA electronic annotation

Genes annotated directly (2):
- agtr1a (angiotensin II receptor, type 1a): involved in, IEA
- agtr1b (angiotensin II receptor, type 1b): involved in, IEA

GO term: phospholipase C-activating angiotensin-activated signaling pathway
A phospholipase C-activating G protein-coupled receptor signaling pathway initiated by angiotensin binding to its receptor on the surface of a target cell, and ending with the regulation of a downstream cellular process, e.g. transcription.
Identifier: GO:0086097
Synonyms: angiotensin-mediated signaling pathway via activation of phospholipase C; Gq-coupled angiotensin receptor signaling pathway; phospholipase C-activating angiotensin receptor signaling pathway; PLC-activating angiotensin receptor signaling pathway
Parent terms: is a phospholipase C-activating G protein-coupled receptor signaling pathway; is a angiotensin-activated signaling pathway
